# regulation of postsynapse organization

Organism: Xenopus laevis
Source: Gene Ontology annotations
Aspect: biological process
Evidence codes: IEA electronic annotation

Any process that modulates the physical form of a postsynapse.

Genes annotated directly (2):
- vps35.L (VPS35 retromer complex component L homeolog): acts upstream of or within, IEA
- vps35.S (VPS35 retromer complex component S homeolog): acts upstream of or within, IEA

Further genes annotated to more specific terms (2):
cdk5.L efna1.S

Identifier: GO:0099175
Synonyms: regulation of postsynapse organisation; regulation of postsynapse structure
Parent terms: is a regulation of synapse organization
Regulates: regulates postsynapse organization
Child terms with annotated genes: regulation of dendritic spine morphogenesis (2)
